MM1S
Homo sapiens, Harmonizome dataset COSMIC Cell Line Gene CNV Profiles

Human B lymphoblast multiple myeloma cell line. (BRENDA Tissue and Enzyme Source Ontology, BTO_0003933)

Set type: cell line
Association: gene-cell line associations by copy number variation of gene across cell lines
Measurement: copy number variation by microarray

Low copy number (7):
- TRPS1 (transcriptional repressor GATA binding 1)
- CDKN2C (cyclin dependent kinase inhibitor 2C)
- LINC00226 (long independently transcribed non-coding RNA 226)
- ADAM6 (ADAM metallopeptidase domain 6 (pseudogene))
- CFHR3 (complement factor H related 3)
- CFHR1 (complement factor H related 1)
- HCG4B (HLA complex group 4B)
